Set: basal cell carcinoma
Species: Homo sapiens
Database: Harmonizome dataset DISEASES Text-mining Gene-Disease Association Evidence Scores
Description: A skin carcinoma affecting basal cells. (Human Disease Ontology, DOID_2513)
Set type: disease
Association: gene-disease associations from automated text-mining of biomedical literature
Measurement: association by text-mining

Genes (319):
PTCH1, SMO, GLI1, SHH, GLI2, PTGER4, TP53, MC1R, PTCH2, KRT20, CLEC2A, TLR7, PHLDA1, SUFU, KRT15, KRT17, DAND5, KRT14, ZNF189, PADI6, CIMAP1A, MLANA, KRT5, KRT8, IHH,
KRT7, ERCC2, ODF4, GSTM3, KIF4B, ARHGEF10L, GLI3, FOXO4, GSTT4, GSTT1, PCNA, FOXE1, GSTM1, RGS22, FOXL1, WNT2B, CYLD, UBAC2, FOXF1, CD34, GSTA4, CDH1, IVL, DHH, MMP11,
GSTA3, GSTA2, CLPTM1L, FOXD4L1, FOXD4L3, GSTA1, RHOU, ZNF396, CDKN2A, SLC45A2, IFI27, KRT35, OR10X1, KLF10, S100A7, MECOM, DIS3L, UBE2J1, FOXJ3, EGFR, FASLG, NOTCH1, FOXD4, CD68, FOXM1,
BCL2, FOXC2, IFNA1, PIP, MMP9, CCND1, FOXB1, TERT, CALML3, BNC1, FOXN2, TNC, TLR8, BICRA, SPATA19, CAPZA2, FOXN4, S100A2, SOX9, XRCC3, CYP2D7, IFNA2, RCC2, CYP2D6, CD44,
TEX101, KRT10, CD53, SYP, FNDC1, SAP18, VDR, ARHGAP9, SERPINB13, HHIP, ENO2, PREX2, SPPL2B, PDGFRL, FOXK2, WNT5A, ST7L, KRT34, PLIN2, RBP2, OCA2, MKI67, NUCKS1, FOXR1, RPTN,
MMP1, HPD, JAG2, MIXL1, MDM2, FOXP4, ERCC1, HRAS, DSG2, BAX, FOXN1, TYR, KRT1, FOXD2, RNF139, PASD1, FOXA2, CXCR3, ODF1, CD4, SAP30, KRT38, PTGS2, BNC2, AR,
CHGA, XRCC1, LALBA, LORICRIN, CARS1, TYRP1, LINC03124, XPA, GSTP1, KIF4A, GREM1, MTOR, ATF2, DST, PRKD1, KIF27, ITGAX, HOXC4, KRT31, ATRN, ICAM1, KRT4, EZR, XPC, FGF2,
CYP1A1, KIF7, NCAM1, FAM120A, FN1, SLC24A5, CCND2, HLF, CD37, PAX7, B2M, KIF20A, JUN, TGFB1, FOXO6, CRABP2, EXOC2, POLM, RBP1, LGALS3, TP63, TNF, TWIST1, FOXN3, NES,
PIN4, FOXI1, MYEOV, IGFBP6, SERPINB4, MSH2, B3GAT1, FOXF2, FOXA3, COL17A1, MMP3, MIR181C, CDC45, MAGED1, CASP8, MMP13, GADD45A, MMP2, ERBB2, BIRC5, NEXN, OAF, KRT2, MUC6, FOXJ2,
AKT1, TRIM29, HSPH1, TCHH, IDH3G, TGFBR1, ST3GAL1, IDH3A, HES1, LAMB2, KRT16, CCDC34, IGF2BP1, SMAD3, ABHD5, ODC1, TGM3, ERP29, KLF4, CTNNB1, AQP3, HLA-A, S100A6, IDH3B, IRF1,
FOXQ1, ETS1, BMI1, JAG1, MAML1, FOXH1, RASA1, FOXP2, RER1, HLA-B, JUP, RAB23, CST6, FLG, KLK3, FOXE3, POMC, CD63, LGR5, TNKS2, GPC3, PTHLH, FZD2, ZHX2, HLA-C,
KITLG, GZMB, MMP7, ITGA6, HAL, STAT3, PDGFRA, OGFR, ANGPTL2, DNTT, RAD18, SMAD2, GNB1L, MIR183, MUC1, ASMT, ABCB5, HBA1, BCL2L1, MGST1, ZFHX3, AMBN, GPANK1, TIMP2, HTN3,
GNLY, MITF, KCNAB2, ENG, NGFR, TIMP1, FUT4, PGR, HAS3, MUC2, PTPRC, MUC5B, CARD17P, SLC2A1, TLR9, ITGA2, ESR1, MB, NRAS
